# SMAD3 (SMAD family member 3)

Organism: Homo sapiens
Source: LncTarD

Positively regulated targets (1):
- HCP5 (HLA complex P5): Lung adenocarcinoma, transcriptional regulation, cell growth(+);cell metastasis(+);epithelial to mesenchymal transition(+); PMID 31131047
